Organism: Homo sapiens
Source: Enrichr library Rummagene transcription factors
Set type: gene sets mined from supplementary tables of open-access papers
Resource: https://rummagene.com/

Genes (13):
HOXA7 HOXC8 HOXC11 HOXC13 HOXA3 HOXB7 ZBTB7A HOXB5 HOXC10 HOXC9 HOXD8 HOXD9 ZNF467

Gene list: PMC6905433-NIHMS1544232-supplement-7.xlsx-MRT ATRT-MYC Regulons-Transcription Factor MYC
Study: PMC6905433
